Organism: Saccharomyces cerevisiae S288C
Source: Saccharomyces Genome Database phenotype annotations

Genes whose perturbation gives this phenotype (1):
- PHO13 (4-nitrophenylphosphatase): null, classical genetics PMID:27294321

Phenotype: chemical compound accumulation: increased (4-phospho-D-erythronic acid)
Parent terms: is a chemical compound accumulation: increased
